# CUL4A

Organism: Homo sapiens
Source: Harmonizome dataset Pathway Commons Protein-Protein Interactions
Set type: interacting protein
Association: protein-protein associations from low-throughput or high-throughput protein-protein interaction data
Measurement: association by data aggregation

cullin 4A. CUL4A is the ubiquitin ligase component of a multimeric complex involved in the degradation of DNA damage-response proteins (Liu et al., 2009 [PubMed 19481525]).[supplied by OMIM, Oct 2009] (NCBI Entrez Gene Database, 8451)

Genes (867):
PRMT1, LRR1, MAPK8, SHKBP1, EIF3D, PRPS2, WDTC1, FLNC, EXOC4, PABPC1, NUCLEOLIN, RPS6KA2, TUBB8, RAN, SFXN3, RPS6KA1, DLST, PRDX1, XRCC6, CAMK2D, KIF5C, KLHL24, ATP2B3, CUL1, ACACA,
IARS1, ATAD1, LMNB1, CAP1, EIF4A2, ZMPSTE24, CSDE1, VARS1, SLX4IP, EEF2, ATP2B4, NUP43, PTK2B, EIF2A, HSP90AA4P, DDX21, HAX1, OGDH, KRT76, BIRC2, RBBP5, COPB1, TUBA1C, SRP68, EHD1,
GPS1, TLN1, HSPA1B, EZR, WDR5B, ATP2A3, AP3B1, SUMO2, UQCRC2, MARS1, LANCL1, HNRNPD, HARS1, SEC63, MAP7, RPS6KA3, DTL, PABPC4, NFKB1, EED, MUS81, CCNE1, XPO4, RPL19, SLC1A5,
ESYT1, ATP6V1H, PIAS1, GDI1, DHCR7, WSB1, SALL2, TRAP1, CTPS2, XPO1, AIMP1, MAPK3, H1-2, PDHA1, XRCC4, MDM2, MYO1C, ARHGDIB, SERPINB1, CYFIP1, ACSS2, AARS1, KAT2A, LPCAT2, IDH2,
BUB3, RPL10A, DCAF4, LGALS3BP, PCBP1, GLMN, ACTN1, LRCH2, IPO5, GPA33, PPIA, LRWD1, RPL11, LAP3, GRK3, ASB4, DCAF5, H2AC14, TUBB3, SFXN1, SNRPE, HNRNPH1, HSP90AA1, IPO7, PPP1R12A,
PDXK, RPS3, PPP1CC, KLC1, MYL12B, HSP90AB4P, CARD9, FBXO11, PWP1, TIMM50, RPS7, CASP3, SNRNP40, COG6, COPE, COPS9, SKP1, RAB5B, DICER1, TAF15, SF3A1, SUMO3, GNAS, TRIM28, OGDHL,
CEP170, TRPC4AP, RPL12, DYNC1H1, SENP8, BZW2, EPB41L2, UCHL3, SCAMP3, COPS5, BTBD2, BABAM2, ATP1A3, ALYREF, FLNB, ZYG11B, KAT14, ZNF407, ILF3, SUPT16H, CNOT3, DCUN1D1, SMG1, ATP4A, RAB10,
SET, DCAF15, GAPDH, RPS14, FBXO7, PJA2, CORO7, KLHL9, RPS27A, OPLAH, SNRPB, WSB2, ELOC, SKIC8, MPDZ, GPN1, ARFGEF2, PRKAG1, HOXB4, ATL3, RSU1, ALDH2, GNA12, KLHL22, BRWD3,
MX1, ACTN4, CUL5, ERLIN1, KIF5A, FANCI, CPSF6, PLS3, DRG1, BPNT1, PFKL, ARHGEF11, DNAJA2, SNRPD1, PSMC5, COPS8, BZW1, TSC2, DSTN, TUBB4A, TARS1, FBXO22, RPL7, ATAD3C, RPS15A,
ZW10, TMPO, NRDC, DHX15, PFKFB2, SKP2, GNAL, TCHP, TUFM, ACTB, MYH10, CYFIP2, XXYLT1, ANKHD1, UBA52, DCAF16, CYRIA, SLA, RBBP4, NEDD8, NUDC, DNAAF5, RAG1, VSNL1, MSN,
TTC39B, ATP6V1B2, ABCA10, SERBP1, TECR, ANKRD13A, CLPB, TFG, KIF5B, MYO6, PSMC4, DCAF17, PPIB, DCUN1D5, MCM6, MCM2, UBE2M, HNRNPUL1, BAG4, OSBP, SEPTIN9, RCC2, COPG2, GART, ESYT2,
SART3, ANXA11, FBXO46, GRK2, DAPK1, APEH, TPP1, ACLY, SLC3A2, FUS, ERLIN2, DCAF7, EIF4A1, TALDO1, SPTBN1, DDA1, RPS2, DDB2, CSE1L, LMAN2, PCBD1, MINPP1, PIP4K2C, PRKDC, PYGB,
NEK9, ATP6V1A, RAB11B, RPS20, UNG, PLOD1, ABCD1, EIF4G1, DCUN1D4, LRPPRC, DET1, KRT1, H3-4, PSMD1, NEDD4, ATP2A2, AP2B1, H2AX, TOR1AIP2, GNAT3, PSMD11, AK9, IPO4, SLC25A6, C11orf58,
MYB, EMD, GEMIN7, CLTA, NIBAN1, RPS8, MOGS, RPL24, NAE1, PLA2G4A, PLCD3, SNRNP70, CDT1, MYH11, SMN2, DYNC1I2, ANXA2, ATP5F1B, COASY, RBBP7, GEMIN4, PRKACA, KLHL18, ACTN2, PSME3,
BTRC, NCKAP1L, GFPT2, ERCC4, TRIP13, GNAI2, DCTN2, VDAC2, GEMIN2, MROH1, AP3S1, CFL1, DDIT4, RPLP1, UBA1, MYL6, RNF7, ALAD, KTN1, ERCC1, DAB2IP, DNM2, AGPAT5, DCUN1D3, CD9,
DDX5, SCCPDH, MCM4, STXBP2, PSMD13, TSC22D1, IQGAP3, ACSL4, PKM, QPCT, PPP1CB, RAB11A, RAC2, FEM1B, BTBD1, ANKRD17, TPT1, VPS35, COPB2, PATJ, SQOR, DCAF12, IPO9, HADHB, SRP14,
ELMO1, USP15, SEC23A, IMPDH2, LGALS4, ATP2A1, NCAPG, AHCY, IKBKG, CANX, PABPC3, PDHB, RPL27, STARD10, SSRP1, ACTG2, PLEK2, PHGDH, COPZ1, DCAF4L1, RPS11, COPS4, FLNA, ATP1A2, DNM3,
HNRNPDL, HSP90AB2P, RNPEP, PDCD6, CLTCL1, MYC, KLHL20, MYL6B, RAB7A, RPL22, IDH1, AGR2, PPP2R2A, PRKCA, ASAH1, HNRNPM, TLE2, CDC37, OXSR1, FBXW5, PSMD7, NTPCR, RPLP2, CNOT11, PRKCD,
TNPO1, ATP2B1, PALM2AKAP2, RPL35A, KLHL42, MYO1B, RPS6, ATXN10, UBR1, CLTC, COP1, TKFC, DTYMK, RPL4, UBR4, GFPT1, SNX2, SLC25A22, RPL26, CYRIB, PRR4, UBA7, HSPD1, KRT10, SERPINB6,
M6PR, RBX1, HNRNPH3, XPO5, DHX9, IQGAP2, CUL2, RCN1, FBXO44, COMMD1, HNRNPAB, SCN1A, DNAJC10, RPL6, EXOC5, STAT1, PLS1, EIF3B, KCTD3, CBS, GEMIN6, RPL5, RPL18, PSMD2, DYNC1LI2,
CHEK1, IKBKB, SLC25A5, PAGE1, CAPZA1, TIAL1, FUBP1, XPO7, RPS16, SCAF11, ILKAP, KCTD12, ALDH1L2, RAD21, C1QBP, PRMT5, RRM1, ARF1, STRN3, SCFD2, DNM1L, FNTB, PSMC6, NACC1, ARHGAP1,
EEF1A2, CNOT10, DCAF10, UBE2O, SERPINH1, WDR76, GCN1, PTGS2, RPL30, CARS1, MYO1F, ITGB2, ATM, PIAS2, IGF2BP1, TSPYL1, XPOT, MTA2, IMMT, TP53I3, DPYSL2, STAT3, ADK, CCT7, XRCC5,
DDB1, EWSR1, COPG1, RPS18, CDKN1B, H2AC4, ANXA7, VAC14, MCM10, DDOST, ARRB1, RPL8, KHSRP, OLA1, TUBAL3, QARS, KPNB1, IQGAP1, EEF1G, SYNCRIP, RACK1, OTULINL, IKBIP, KLHL15, WDR5,
PRPF3, CCT6A, PDCD6IP, MAP4, SAMHD1, LCP1, FBXW8, SUN2, LRRC14, KLHDC2, HOXA9, SRSF3, ELMO2, H2AC20, SRP72, WDR82, EME1, LTN1, DCAF8, CCT3, WDR26, CCT2, RPS13, H4C6, CES2,
KNTC1, WDR77, ATAD3A, CTPS1, EEF1A1, COG1, RPL13, ARHGEF2, ELOB, CCT8, ECPAS, PAICS, CRBN, HMGB1, UBXN7, CHEK2, UBB, SNRPA, YWHAG, TUBB1, UBE2D3, FANCD2, DNAJA1, CAPG, DCAF6,
GNA13, SDHA, ZWILCH, DCST1, RPL21, GNAI3, SEPTIN2, RPS26, CHI3L1, ACTA2, RPLP0, EFHD2, IPO8, ATP1A4, RARS1, HSP90AB1, BRWD1, G6PD, EEF1D, CAPZB, HSPA5, ANAPC5, TIA1, SURF4, KRT75,
RPL7A, PLIN3, FBXO17, TUBA4A, SH3RF2, KRT9, DCAF1, PPP2R1A, RNH1, ANPEP, DNMT3B, CCDC22, FAF2, WASHC5, LDHA, ERCC6, HEATR3, PDIA6, RAC1, LRRC8C, RPS23, DCUN1D2, SEPTIN7, GNAO1, POLD1,
BAG6, MCM5, COPS7B, NPM1, TULP3, ENO1, RPL15, COPS7A, DCAF11, CAST, MVB12A, ATG7, GARS1, COPA, CSN1S1, ACTG1, HSPA1L, COLGALT1, ACOT8, GRK5, RPL31, RPL29, HSP90B1, KLHL12, SCP2,
COPS2, PPT1, RASSF1, RGS12, H2AZ2, NXPH3, KRT24, ARCN1, ERGIC3, UBE3C, GRWD1, RAB5C, LASP1, EMG1, SAP130, NADSYN1, DNM1, SNRPD3, AFG3L2, DHCR24, SSBP1, CA2, FKBP8, KLC4, POC1B,
CAPN2, CAPZA2, AMFR, GNE, H2AC13, EIF4G3, NCSTN, HNRNPF, FAR1, SPTAN1, TPM3, NOMO1, UBC, SLX4, ST13P4, SLC25A24, ALDH18A1, CLGN, MSH2, CPT1A, PPA2, DDX20, RPL23, CAT, DCAF12L2,
PHLDA3, PRKACB, DLC1, RPL23A, CAND1, FIG4, UNC45A, DNAJC9, DOCK8, SEC23B, SGTA, FDFT1, NF2, MYH9, PSMD3, WDR11, KLHL8, ACTN3, ARHGEF7, AMBRA1, EIF3H, HADHA, GSTK1, TNPO2, HNRNPA2B1,
ATP2B2, CDY2B, CCT5, PSMD12, H2BC21, SLC25A13, ATP1A1, MAPK1, CUL3, PLAA, BANF1, DARS1, KARS1, PSMD14, PSMC3, FBXW9, RPTOR, CUL4B, PCNA, AP1B1, LPCAT1, MYO1E, SCYL1, PSMD6, PFKP,
HNRNPR, BTBD9, NSF, PHIP, LARS1, CKS1B, NCKAP1, CKAP4, GALK1, GMPS, RPL38, COPS3, TAGLN2, PFKM, USP7, NDUFS1, PTER, PCBP2, SYNM, FASN, EIF3F, CTNNB1, TSC1, SRPRA, CSTF3,
ARHGEF4, HUWE1, ARHGAP4, DYNC1LI1, SMARCB1, NAP1L1, SH3BP1, KRT2, HSP90AA2P, ERCC8, HAT1, PPP2CB, TUBB, SLC25A12, SF3B3, VCP, H3C2, COG4, NONO, KLHL13, CDKN1A, SUGT1, UBQLN1, TUBA1B, TUBB4B,
SERPINB8, TP53, LIN7C, UBE2E3, PALS1, UBR2, HSPA9, EFTUD2, PDIA3, SLC7A5, RPS4X, COPS6, UBXN1, PPP1CA, YWHAH, MYH14, HSPA8

Link: http://www.ncbi.nlm.nih.gov/gene/8451
